Organism: Homo sapiens
Source: Harmonizome dataset GO Biological Process Annotations 2023
Set type: biological process
Association: gene-biological process associations from curated gene annotations
Measurement: association by literature curation

Genes (86):
ABCA7, AKT1, APC, BICD1, CARD10, CCDC88A, CDK1, CDK5RAP3, CDK9, CENPQ, CEP120, CEP135, CEP250, CEP295, CORO2B, CPAP, CREBBP, CROCC, DDRGK1, DRC4, DTX3L, EIF2AK3, ENTR1, F2, FERMT2,
FYN, GNL3, GNL3L, GPD1L, GPR137B, GSK3B, HSP90AB1, INS, JAK1, KAT7, LAMTOR5, LIF, LIMK2, MAP1A, MAPT, MARK4, MEAK7, NECAB2, NEDD9, NGFR, NLGN2, NUMA1, NUP62, ORMDL3, PARD6A,
PARK7, PARP9, PDZK1, PECAM1, PLK1, PPP3CB, PRKAA1, PRKAA2, PRKN, PTP4A3, PYHIN1, RANGRF, RIC3, RTN4, SESN2, SIRT6, SLC5A3, SNX33, STX3, STX4, SYT11, TCF7L2, TESK1, TFRC, TGFB1,
TM9SF4, TMEM35A, TNF, TRAPPC12, TREM2, TYK2, TYROBP, VRK1, WNT5A, WWTR1, YAP1

Set: positive regulation of protein localization
Link: http://amigo.geneontology.org/amigo/term/GO_1903829
